hydroxykynureninuria
Danio rerio, Alliance of Genome Resources disease annotations

An amino acid metabolic disorder characterized by impaired tryptophan metabolism resulting in high urinary excretion of kynurenine, xanthurenic acid and 3-hydroxykynurenine that has material basis in homozygous or compound heterozygous mutation in the KYNU gene on chromosome 2q22.2.

Identifier: DOID:0112257
Synonyms: kynureninase deficiency; KYNURENINASE DEFICIENCY, PARTIAL; xanthurenic aciduria
Parent terms: is a autosomal recessive disease; is a amino acid metabolic disorder
Evidence codes: IEA electronic annotation

Associated genes (1):
- kynu (kynureninase): implicated via orthology, IEA based on KYNU (Hsa)
